Organism: Homo sapiens
Source: Harmonizome
Disease-gene interactions from manually curated literature

Ciliary Dyskinesia, Primary, 6: NME8
Lamellar ichthyosis, type 2: ABCA12
DEAFNESS, AUTOSOMAL RECESSIVE 36, WITH OR WITHOUT VESTIBULAR INVOLVEMENT: ESPN
Charcot-Marie-Tooth disease, X-linked recessive, 2: CMTX2
Diabetes Mellitus, Insulin-Dependent, 4: IDDM4
Ichthyosis Bullosa of Siemens: KRT2
  Superficial epidermolytic ichthyosis (SEI) is a rare keratinopathic ichthyosis (KI; see this term) characterized by the presence of superficial blisters and erosions at birth. (Orphanet Rare Disease Ontology, Orphanet_455)
Thyroid Hormone Resistance, Selective Pituitary: THRB
Inflammatory Bowel Disease 18: IBD18
Prostate Cancer, Hereditary, 14: HPC14
Deafness, Autosomal Dominant 12: TECTA
Sturge-Weber Syndrome: RASA1, GNAQ
  Sturge-Weber syndrome (SWS) is a rare congenital neurocutaneous disorder characterized by facial capillary malformations and/or cerebral and ocular ipsilateral vascular malformations that result in variable degrees of ocular and neurological anomalies. (Orphanet Rare Disease Ontology, Orphanet_3205)
Myopathies, Structural, Congenital: MTM1, BIN1, RYR1, DNM2
Cerebral Palsy, Spastic Quadriplegic, 2: KANK1
Diabetes Mellitus, Insulin-Dependent, 10: IL2RA
Torticollis keloids cryptorchidism renal dysplasia: TKCR
Granulomatous Disease, Chronic, Autosomal Recessive, Cytochrome B-Positive, Type II: NCF2
ASTHMA-RELATED TRAITS, SUSCEPTIBILITY TO, 1: PTGDR
Cerebral Amyloid Angiopathy, Familial: CST3
Dilatation, Pathologic: ALB, IL6, FOS, PTGS2, TNF
ICHTHYOSIS, CONGENITAL, AUTOSOMAL RECESSIVE 6: NIPAL4
Brugada Syndrome 7: SCN3B
Male Infertility with Large-Headed, Multiflagellar, Polyploid Spermatozoa: AURKC
Xeroderma Pigmentosum, Complementation Group C: XPC
Iris hypoplasia and glaucoma: IHG1
Intracranial Hemorrhage, Traumatic: F7
Cardiac Conduction Defect: AKAP10
HIV-Associated Lipodystrophy Syndrome: LMNA, ZMPSTE24
Noonan Syndrome 2: LZTR1
Microcoria, congenital: MCOR
Alcohol-Induced Disorders, Nervous System: CIRBP

Collection: CTD Gene-Disease Associations
